fourth ventricle development
Mus musculus, Gene Ontology annotations

The process whose specific outcome is the progression of the fourth ventricle over time, from its formation to the mature structure. The fourth ventricle is an irregularly shaped cavity in the rhombencephalon, between the medulla oblongata, the pons, and the isthmus in front, and the cerebellum behind. It is continuous with the central canal of the cord below and with the cerebral aqueduct above, and through its lateral and median apertures it communicates with the subarachnoid space.

Identifier: GO:0021592
Parent terms: is a animal gross anatomical part developmental process; part of ventricular system development; part of hindbrain development
Aspect: biological process
Evidence codes: IMP mutant phenotype

Genes annotated directly (2):
- Myh10 (myosin, heavy polypeptide 10, non-muscle): acts upstream of or within, IMP (results in development of 4th ventricle) PMID:11283949; IMP (results in development of 4th ventricle) PMID:16481398
- Kdm2b (lysine (K)-specific demethylase 2B): involved in, IMP PMID:21220025
